# pseudoxanthoma elasticum

Organism: Homo sapiens
Source: DISEASES (Jensen lab), knowledge channel; confidence from 1 to 5

A connective tissue disease that is characterized by the accumulation of deposits of calcium and other minerals in elastic fibers, which are a component of connective tissue, this can result in changes in the skin, eyes, cardiovascular system and gastrointestinal system.

Genes annotated directly (1):
- ABCC6 (ATP binding cassette subfamily C member 6): confidence 5, MedlinePlus

Identifier: DOID:2738
Synonyms: Groenblad-Strandberg syndrome; Gronblad Strandberg Syndrome; Incomplete Pseudoxanthoma Elasticum; PXE
Parent terms: is a autosomal recessive disease; is a vascular hemostatic disease; is a connective tissue disease; is a Skin Abnormalities; is a Genetic Skin Diseases
